REST_HepG2_hg19_3
Homo sapiens, Harmonizome dataset ENCODE Transcription Factor Binding Site Profiles

Set type: transcription factor binding site profile
Association: gene-transcription factor binding site profile associations by binding of transcription factor near transcription start site of gene in cell line
Measurement: transcription factor DNA-binding by ChIP-seq

Genes (1726):
A2M, AAR2, ABCB6, ABCC2, ABCC6, ABCC6P1, ABCC6P2, ABCC8, ABCD4, ABHD17B, ABHD18, ABHD2, ABHD5, ABLIM2, ABTB3, ACAD8, ACAT2, ACD, ACP2, ACSL3, ACSL5, ACSL6, ACSS2, ACTL6B, ACTN1,
ACTN4, ACTR3, ACVR1, ACVR1C, ACYP2, ADAT2, ADCYAP1, ADO, AFMID, AGO1, AGPAT5, AGT, AHCY, AHSG, AIMP2, AJUBA, AKAIN1, AKAP1, AKR1C1, ALB, ALDH3A2, ALDH4A1, ALG11, ALG3, ALK,
ALKBH1, ALKBH6, AMBP, AMD1, AMER3, ANGPTL8, ANK1, ANKHD1, ANKHD1-EIF4EBP3, ANKRD13B, ANKRD29, ANKRD34C, ANKRD37, ANKS3, ANP32E, ANXA5, AP3B2, AP3S1, APBB1, APLP2, APMAP, APOA1, APOA2, APOB, APOC1P1,
APOH, ARFGAP2, ARHGEF12, ARL4A, ARMC5, ARSB, ART4, ASB3, ASGR1, ASGR2, ASPHD1, ASXL1, ATG12, ATP1B1, ATP5MF, ATP5MF-PTCD1, ATP6V0A1, ATP6V1B2, ATP7B, ATR, ATXN2L, AUNIP, AZI2, AZIN1, B4GALNT4,
B9D1, BABAM2, BAIAP2, BARHL1, BATF2, BAZ1A, BAZ2B, BBC3, BCDIN3D, BCL2L1, BCL2L2, BCL2L2-PABPN1, BCL6, BCLAF1, BDKRB2, BDNF, BEX1, BEX2, BFAR, BICDL1, BMF, BMPR2, BMS1, BPIFA4P, BPIFB2,
BRINP1, BRMS1L, BRSK2, BSDC1, BSN, BSN-DT, BSX, BTG1, BUD13, C18ORF21, C19orf53, C19orf73, C2CD3, C2CD4A, C2orf76, C3, C4BPB, C9orf85, CA10, CA5A, CABP1, CACNA1B, CACNG2, CACNG3, CADM1,
CADPS, CALB1, CALCOCO2, CALM2, CAMK2N2, CAMKV, CARD8, CARD8-AS1, CARMIL3, CARTPT, CASD1, CASKIN2, CATIP, CATSPER2P1, CATSPERZ, CBLB, CBLN1, CBLN4, CBX4, CCDC121, CCDC142, CCDC148, CCDC50, CCDC59, CCDC88A,
CCDC92, CCL16, CCL20, CCN2, CCNC, CCNL1, CCNL2, CCT4, CCT7, CDC42EP2, CDC42SE2, CDC5L, CDH22, CDK10, CDK5R1, CDK5RAP1, CDKAL1, CDKN2B, CEACAM18, CEACAM5, CEBPB, CELF3, CELF4, CELF6, CELSR3,
CEMIP, CENPB, CENPO, CEP15, CEP68, CEP95, CES2, CETN3, CFAP299, CFAP69, CFAP97, CFL2, CFLAR, CHCHD1, CHCHD2, CHCHD4, CHCHD5, CHCHD7, CHEK1, CHGA, CHGB, CHKA, CHMP6, CHPF, CHRNA2,
CHRNB2, CIAO2B, CIMIP5, CISH, CITED2, CKMT1A, CKMT1B, CLASP1, CLDN4, CLEC10A, CLK1, CLRN1, CLRN1-AS1, CLTC, CLVS1, CMAS, CNGA3, CNKSR3, CNOT11, CNOT9, CNRIP1, CNTN2, CNTNAP2, CNTNAP5, COA4,
COG4, COG8, COL5A3, COMMD1, COPS2, COPS5, COPS7B, COQ2, COQ6, COX5B, CP, CPLX1, CPLX2, CPLX3, CPNE1, CPNE4, CPNE9, CPPED1, CPSF1, CRB2, CREG2, CRH, CRIP2, CRLS1, CRMP1,
CRTC1, CRY2, CRYBA2, CSE1L, CSKMT, CSNK2A1, CTDSP1, CTNNA2, CTNNB1, CTSA, CTXN2, CUL4A, CX3CL1, CYB5B, CYB5R4, CYBA, CYP26A1, CYP27A1, CYP27C1, CYP4F29P, CYP4F35P, CYP4V2, CYP51A1, DAGLB, DALRD3,
DANCR, DAPK3, DBF4B, DBI, DBR1, DBT, DBX1, DCAF10, DCAF11, DDIT4, DDX1, DDX25, DDX39B, DDX5, DDX50, DDX55, DDX6, DENND1A, DENND6B, DENR, DGAT1, DHCR24, DHRS13, DHRS2, DHRS3,
DHX57, DIABLO, DIDO1, DIRAS1, DISP2, DISP3, DKK1, DKK3, DNAAF8, DNAJA3, DNAJB3P, DNAJC2, DNAJC22, DNER, DNMT3A, DOHH, DPH2, DPM1, DPP10, DPY19L4, DPYSL2, DPYSL4, DRD2, DRD3, DSP,
DTD2, DUSP19, DUSP28, DUSP6, DUT, DYNLL2, DYNLT2, DYNLT2B, E2F3, EAPP, EARS2, ECE2, ECI2, ECSIT, EEF1A1, EEF1AKMT3, EEF1G, EFCAB7, EFNA1, EGLN1, EIF2D, EIF2S2, EIF3A, EIF4E2, EIF5B,
EIF6, ELAVL2, ELAVL3, ELL2, ELMO2, ELMOD3, ELOVL2, ELP2, EMBP1, EMC9, EML2, ENC1, ENOX1, ENPP3, ENTR1, EPAS1, EPB41L4A-AS1, EPC2, EPCIP-AS1, EPHA10, ERG28, ERH, ERI2, ERLEC1, ERMARD,
ERRFI1, ERV3-1, ERVK13-1, ESF1, ETNK1, ETV4, EVPL, EXOSC2, EXOSC3, F2, F7, FABP1, FAM117B, FAM133B, FAM161B, FAM169A, FAM177A1, FAM226A, FAM226B, FAM24A, FAM43B, FAM53C, FAM78B, FANCM, FARP2,
FASN, FASTK, FASTKD2, FASTKD5, FBLL1, FBXL15, FBXL16, FBXO11, FBXO17, FBXO28, FDFT1, FDPS, FDXR, FEM1C, FERD3L, FGA, FGD2, FGF12, FGF18, FGFR4, FITM2, FKBP3, FLII, FLJ33534, FMN2,
FMNL2, FN1, FNIP1, FOS, FOSL2, FOXA2, FOXN4, FOXQ1, FRG1BP, FSAF1, FSTL4, FSTL5, FTL, FUS, FUT5, FZD5, G3BP1, G6PC3, GABARAPL2, GABBR2, GABRA1, GABRB3, GABRD, GABRG2, GAD1,
GADD45A, GADD45B, GALK2, GALNT9, GANAB, GAREM2, GATC, GCM2, GDAP1, GDAP1L1, GDF15, GEMIN8P4, GFI1B, GGA3, GHSR, GID8, GIN1, GINS1, GINS3, GJA10, GJD2, GLRA1, GLRA2, GLRA3, GLS,
GLS2, GLTPD2, GLUD1, GMEB2, GNAO1, GNAO1-AS1, GNG4, GNL3, GNPAT, GNPTG, GOLGA7B, GOT1, GP1BA, GPBP1L1, GPHRB, GPN1, GPR158, GPR35, GPR6, GPR78, GPRIN1, GPS2, GRIA2, GRID1, GRIN1,
GRIN2A, GRIN3A, GRM1, GRM2, GRM4, GRM5, GRWD1, GSK3B, GSS, GSTA7P, GSTCD, GSX1, GTF2A1, GTF2B, GTF3C2, GTF3C3, GTF3C5, GUCY1A2, H1-0, H1-2, H1-4, H2AC13, H2AC14, H2AC17, H2AC18,
H2AC19, H2AC20, H2AC21, H2AC4, H2AC6, H2AC8, H2AX, H2BC14, H2BC17, H2BC20P, H2BC21, H2BC3, H2BC4, H2BC5, H2BC8, H3-3B, H3C10, H3C14, H3C15, H3C2, H3C3, H4C11, H4C12, H4C14, H4C15,
H4C16, H4C2, H4C3, H4C4, H4C5, H4C8, H6PD, HAAO, HAL, HAUS7, HBA2, HBQ1, HCN1, HCN2, HCN3, HDAC3, HDAC6, HDLBP, HEATR5A, HECTD1, HES1, HES3, HEXA, HEXA-AS1, HEXIM1,
HEXIM2, HEY1, HFM1, HHATL, HHEX, HIC1, HIGD2A, HMGCR, HMGCS1, HMGN2, HNF1A, HNMT, HNRNPA3, HNRNPD, HNRNPH3, HNRNPK, HNRNPLL, HOMER1, HOMEZ, HPCA, HPN, HPR, HPS4, HRH3, HS3ST2,
HS3ST3B1, HSD17B7, HSD17B7P2, HSP90AB1, HSPA4, HSPD1, HSPE1, HSPE1-MOB4, HTR1A, HTR5A, IARS1, ICAM1, ID1, ID2, IDH1, IDH3B, IDI1, IER3, IER5L, IFIT1B, IFT80, IGF2-AS, IGHMBP2, IKBKG, IL17F,
IL40, ILF3, INA, INHA, INSM2, INTS12, INTS14, INTS6, IPO13, IQSEC3, IRF2BPL, IRF9, IRS1, IST1, ITGAE, ITGB3BP, ITIH1, ITPR1, ITPR2, JAG1, JAK1, JRK, JUN, KAT6A, KAT8,
KCNB1, KCNC1, KCNC2, KCNH4, KCNH6, KCNH8, KCNK12, KCNK3, KCNQ1OT1, KCNS2, KCTD10, KCTD20, KIAA0319L, KIF18B, KLB, KLF6, KLHL2, KLHL7, KLLN, KMT2A, KMT5A, KPNB1, KRABD1, KRABD5, KRT10,
KRT33A, KRT86, KRTAP4-7, L1CAM, LAMP5, LAPTM4A, LARGE2, LATS1, LBX2, LCAT, LDAH, LDHA, LDLR, LETMD1, LGALS3BP, LGALS8-AS1, LGR5, LHFPL4, LHFPL5, LHX1, LHX3, LIMD2, LIME1, LINC00485, LINC00862,
LIPA, LIPG, LOC100129518, LOC100132356, LOC100286922, LOC100288181, LOC100288846, LOC100499194, LOC100507217, LOC100630918, LOC145837, LOC148413, LOC200726, LOC285074, LOC391322, LOC729911, LOC730101, LOC81691, LRCH3, LRIT2, LRP11, LRP6, LRRC2, LRRC41, LRRC59,
LRRC75B, LRSAM1, LSS, LYSMD1, LYZ, MAD2L1, MAIP1, MALAT1, MAN1A1, MANEAL, MAP1B, MAPK11, MAPK7, MAPK8IP1, MAPK8IP2, MAPKAPK3, MARCHF11, MARCHF4, MAT2A, MATCAP1, MATR3, MAVS, MAZ, MBIP, MCEE,
MCL1, MCM3AP-AS1, MCU, MDC1, MDH1, MDH1B, MED22, MED23, MEF2A, MEF2D, MEFV, MEIS1, METTL1, METTL25, METTL9, MEX3B, MFSD11, MFSD8, MGAT5B, MGME1, MGST2, MIA2, MICU1, MIEF2, MIR1224,
MIR124-2, MIR124-3, MIR1253, MIR1257, MIR1282, MIR1292, MIR132, MIR133B, MIR153-1, MIR184, MIR191, MIR194-2, MIR212, MIR219A2, MIR219B, MIR3184, MIR3189, MIR3190, MIR3191, MIR3193, MIR320A, MIR3615, MIR3616, MIR3648-1, MIR3649,
MIR3651, MIR3687-1, MIR375, MIR3912, MIR423, MIR425, MIR4257, MIR4429, MIR4449, MIR4519, MIR4523, MIR4651, MIR4672, MIR4729, MIR4733, MIR4734, MIR632, MIR636, MIR663A, MIR7-3, MIR7-3HG, MISP, MITD1, MKRN2, MLLT6,
MMAB, MMP24, MNAT1, MOB1A, MOB4, MOCS3, MORC3, MORN1, MORN2, MOSMO, MPHOSPH10, MRFAP1, MRPL1, MRPL12, MRPL19, MRPL20, MRPL21, MRPL22, MRPL23-AS1, MRPL3, MRPL30, MRPL35, MRPL44, MRPL45, MRPL45P2,
MRPL50, MRPL58, MRPS10, MRPS23, MRPS7, MSMO1, MST1, MST1L, MST1P2, MT1DP, MT1IP, MTCL3, MTERF1, MTERF4, MTF2, MTG2, MTIF2, MUL1, MVD, MVK, MX2, MYADM, MYH7B, MYLIP, MYO1A,
MYO7A, MYRIP, NAA15, NAB2, NABP1, NABP2, NACA, NAGPA, NALF2, NAT8B, NAT9, NBAS, NCBP2, NCDN, NCOA3, NCOA4, NCOA6, NCOR1, NDUFA12, NDUFA5, NDUFAF1, NDUFAF3, NDUFAF5, NDUFC1, NDUFC2,
NDUFC2-KCTD14, NDUFS4, NDUFS7, NEAT1, NEFH, NEFM, NELFA, NELFB, NENF, NEU1, NEURL2, NEUROD4, NF1, NFE2L1, NFE2L2, NFKB2, NFKBIA, NFKBIE, NHERF1, NHLRC1, NIF3L1, NIM1K, NIP7, NIPSNAP1, NKIRAS1,
NLRP6, NMBR, NME1, NME1-NME2, NMNAT2, NMS, NOA1, NOCT, NOL3, NOL7, NOP16, NOP56, NOP58, NOTUM, NPAS4, NPC1L1, NPDC1, NPM1, NPM2, NPPB, NPTXR, NR0B2, NR1D1, NR1H3, NR6A1,
NRBP1, NRDC, NRIP1, NRSN1, NRSN2, NRXN1, NSFL1C, NSG2, NSL1, NSRP1, NTPCR, NTSR2, NUCLEOLIN, NUDT3, NUF2, NUFIP2, NUP43, NXPH1, NYAP2, OAS3, OAZ1, OBSL1, ODAD3, OGDHL, OLFM3,
OLMALINC, ONECUT2, OPA1, OPRM1, OR1E1, OR1E2, OR1I1, OR2Z1, ORM1, ORM2, OS9, OSBPL6, OSER1, OSTM1, OTOP3, OTUD7B, P2RX5, P2RX5-TAX1BP3, P2RX7, P4HA1, P4HB, PAAF1, PACRG, PANK1, PANK3,
PANX3, PAQR4, PARD6A, PARG, PASK, PAXBP1, PAXBP1-AS1, PBLD, PBRM1, PCBP1, PCBP1-AS1, PCDH1, PCDH8, PCDHA5, PCDHGA4, PCF11, PCID2, PCIF1, PCK1, PCK2, PCLO, PCMT1, PCNA-AS1, PCSK1, PCSK1N,
PCSK2, PCSK9, PDE2A, PDE6D, PDIA3, PECR, PENK, PEX3, PEX5L, PGC, PGD, PHAF1, PHETA1, PHF14, PHKG2, PHLDA1, PHYHIPL, PIGH, PIGL, PIGO, PIGU, PIKFYVE, PIM1, PKM, PKP4,
PLA2G12B, PLA2G4C, PLAG1, PLAGL2, PLBD2, PLEKHF1, PLEKHH3, PLEKHM3, PLIN1, PLPBP, PLSCR5, PLXNB1, PMPCA, PMS2, PNMA2, PNN, PNPLA3, PODXL2, POFUT1, POLDIP3, POLR1A, POLR1B, POLR1H, POLR2A, POLR2B,
POLR2L, POLR3A, POLR3D, POLR3E, POR, POU3F1, POU4F2, POU4F3, PPARGC1A, PPFIA3, PPIL3, PPM1D, PPM1E, PPM1G, PPM1L, PPME1, PPP1CB, PPP1R3D, PPP1R7, PPP1R8, PPP2R5D, PPP4R3B, PPP6R1, PRADC1, PRDX1,
PRDX3, PRG3, PRKCD, PRKCSH, PRKN, PRLHR, PRM1, PRMT7, PRMT8, PRODH2, PRPSAP1, PRPSAP2, PRR12, PRRT2, PRSS45P, PRTG, PRUNE2, PSCA, PSD, PSMA6, PSMB7, PSMD2, PSMD3, PSMD8, PTCD3,
PTEN, PTPN18, PTPRN, PTPRN2, PTPRO, PTPRR, PTPRT, PTRHD1, PUS3, PXT1, QSER1, QSOX2, QTRT1, RAB10, RAB11FIP4, RAB28, RAB34, RAB37, RAB39A, RAB3C, RABGAP1, RABGGTA, RACK1, RAMP2, RARRES2,
RARS1, RASL11A, RASSF5, RBBP5, RBKS, RBM12, RBM39, RBM45, RBMS1, RBX1, RCC1, RELL2, RER1, RESP18, REST, RETSAT, RFX4, RGL4, RGS17, RGS5, RGS7, RHOB, RIC3, RIF1, RIMKLA,
RIMOC1, RIMS2, RMI1, RMND5A, RNF103-CHMP3, RNF114, RNF123, RNF13, RNF149, RNF19B, RNF213, RNF43, RNU11, RNU12, RNU4ATAC, ROBO3, RPH3A, RPL10A, RPL11, RPL12, RPL13, RPL13A, RPL13AP5, RPL15, RPL22L1,
RPL23, RPL23A, RPL26, RPL28, RPL29, RPL3, RPL31, RPL35, RPL37, RPL37A, RPL38, RPL41, RPL5, RPL6, RPL7A, RPL7L1, RPLP0, RPLP1, RPLP2, RPRD1B, RPS10, RPS10-NUDT3, RPS11, RPS12, RPS14,
RPS15A, RPS2, RPS21, RPS24, RPS27, RPS27L, RPS29, RPS3, RPS3A, RPS6, RPS6KB1, RPS7, RPTOR, RPUSD4, RRM2, RRP7A, RSL1D1, RTEL1, RTEL1-TNFRSF6B, RTN2, RUNDC3A, RXFP3, SACK1D, SACK1G, SAP30,
SARAF, SARDH, SARM1, SC5D, SCAF11, SCAF8, SCAMP5, SCAND1, SCAP, SCARNA27, SCD, SCFD1, SCG2, SCG3, SCGN, SCHIP1, SCN1A, SCN2A, SCN3B, SCN8A, SCNM1, SCRT1, SCRT2, SDSL, SEC11C,
SEC14L5, SEC23A, SEC24C, SELENOP, SEPHS1, SEPTIN2, SERPINA10, SERPINA3, SERPINC1, SERPIND1, SERTAD1, SEZ6, SEZ6L, SEZ6L2, SF1, SF3B3, SF3B6, SFPQ, SFT2D3, SGK2, SGMS1, SHLD2, SIAH2, SIRAL1, SKOR1,
SLC12A5, SLC16A1, SLC17A2, SLC17A6, SLC1A4, SLC1A5, SLC25A13, SLC25A21, SLC25A3, SLC25A33, SLC25A45, SLC26A1, SLC26A4, SLC2A1, SLC2A4RG, SLC30A6, SLC35F1, SLC35F4, SLC35G2, SLC36A4, SLC38A12, SLC38A2, SLC39A3, SLC39A4, SLC39A6,
SLC39A9, SLC3A2, SLC45A4, SLC4A1AP, SLC5A9, SLC68A1, SLC6A5, SLC71A1, SLC7A14, SLC7A5P1, SLC7A5P2, SLC7A6OS, SLC8A2, SLC9A1, SLCO1C1, SLIRP, SLITRK1, SLX1A, SLX1A-SULT1A3, SLX1B-SULT1A4, SMAD6, SMARCC1, SMARCD2, SMC4, SMN1,
SMN2, SMPD3, SNAP25, SNHG1, SNHG11, SNHG12, SNHG29, SNHG3, SNHG32, SNHG4, SNHG5, SNHG6, SNHG7, SNHG8, SNHG9, SNORA13, SNORA14B, SNORA16A, SNORA17A, SNORA17B, SNORA21, SNORA24, SNORA26, SNORA44, SNORA50C,
SNORA52, SNORA57, SNORA61, SNORA64, SNORA71D, SNORA71E, SNORA78, SNORA84, SNORC, SNORD101, SNORD104, SNORD110, SNORD12, SNORD12B, SNORD12C, SNORD15A, SNORD1C, SNORD24, SNORD25, SNORD26, SNORD27, SNORD28, SNORD29, SNORD35B, SNORD36B,
SNORD42B, SNORD43, SNORD48, SNORD49A, SNORD49B, SNORD50A, SNORD50B, SNORD60, SNORD68, SNORD88A, SNORD88B, SNORD95, SNORD96A, SNRNP27, SNRNP70, SNRPB, SNRPC, SNTG1, SNX1, SNX5, SOAT2, SOD2, SOS1, SOX12, SOX9,
SP3, SP5, SPAG9, SPATA2, SPATS2L, SPINT3, SPIRE2, SPR, SPRY1, SQLE, SREBF2, SRFBP1, SRP54, SRP72, SRPK1, SRRD, SRRM3, SRRM4, SRRT, SRSF2, SRSF3, SRSF6, SST, ST8SIA3, STC2,
STMN2, STMN3, STX16, STX16-NPEPL1, STXBP5L, SULT1A3, SULT1A4, SUMF1, SUN5, SUPT7L, SURF1, SURF2, SUV39H2, SVOP, SYN1, SYNDIG1L, SYNJ1, SYP, SYT14, SYT4, SYT5, SYT6, TAB1, TACO1, TAF5,
TAOK1, TAOK3, TATDN3, TBC1D14, TBC1D30, TCAF1, TCERG1, TEDC2, TF, TFRC, TGFBR2, THEM6, THSD1P1, THYN1, TIA1, TIGD1, TIGD2, TIGD3, TINF2, TK1, TKT, TLE1, TM4SF1, TM9SF1, TMA16,
TMBIM6, TMED2, TMEM101, TMEM121B, TMEM123, TMEM131L, TMEM141, TMEM145, TMEM151B, TMEM169, TMEM170B, TMEM179, TMEM181, TMEM196, TMEM198, TMEM212, TMEM229A, TMEM238, TMEM242, TMEM268, TMEM41A, TMEM41B, TMEM43, TMEM69, TMTC1,
TNFAIP2, TNFRSF14, TNFSF15, TNR, TNRC18, TNS2, TOB1, TOB2, TOMM20, TOMM40L, TOMM6, TOP1, TOP3B, TOR4A, TPD52L2, TPH2, TPRN, TRA2B, TRAF7, TRAPPC12, TRAPPC6B, TRDMT1, TRIAP1, TRIB1, TRIB3,
TRIM25, TRIM4, TRIM67, TRIM71, TRIM9, TRIQK, TRMT61A, TRPC7, TRUB1, TSC1, TSEN54, TSFM, TSLIG3B, TSPAN4, TSR3, TTC17, TTC19, TTC21B, TTC31, TTC9B, TTI1, TTI2, TTLL11, TTLL5, TUBA1C,
TUBB2A, TUBD1, TUBGCP4, TUFT1, TUT1, TXNDC9, TXNIP, TYW5, UBE2D1, UBE2G1, UBE3B, UBFD1, UBOX5, UCN, UGDH, UGP2, UIMC1, UNC13A, UNC45A, UNC80, UNC93A, UQCC2, UQCRH, URGCP-MRPS24, USP18,
USP30, USP37, USPL1, UTS2B, VASN, VEGFA, VEZF1, VGF, VIL1, VIP, VIRMA, VMO1, VPS25, VSIG10L, VSNL1, VSTM2A, VSTM2L, VSX1, VTI1A, VTN, VTRNA1-1, VTRNA1-2, VTRNA1-3, VWC2L, WASF2,
WASH2P, WASH3P, WASH5P, WASH7P, WASHC2A, WASHC2C, WDPCP, WDR24, WDR33, WDR43, WDR74, WWC2, WWC2-AS2, XBP1, XKR4, XKR7, XPO1, XPR1, XRN1, YAP1, YIF1A, YWHAQ, ZBED11, ZBTB4, ZBTB45,
ZC3H10, ZC3H15, ZC3H6, ZC3H7A, ZCCHC2, ZCCHC3, ZDHHC6, ZDHHC8BP, ZFAS1, ZFP30, ZFP64, ZG16B, ZKSCAN2, ZKSCAN8, ZMAT2, ZMYND8, ZNF124, ZNF189, ZNF197, ZNF207, ZNF23, ZNF274, ZNF282, ZNF326, ZNF362,
ZNF440, ZNF444, ZNF503, ZNF503-AS2, ZNF564, ZNF579, ZNF629, ZNF655, ZNF664, ZNF664-RFLNA, ZNF688, ZNF689, ZNF700, ZNF710, ZNF76, ZNF768, ZNF771, ZNF79, ZNF878, ZNFX1, ZSCAN29, ZSCAN4, ZSWIM1, ZSWIM5, ZSWIM7,
ZSWIM8
